Organism: Escherichia coli K-12
Source: Gene Ontology annotations
Aspect: molecular function
Evidence codes: IBA biological aspect of ancestor; IDA direct assay; IMP mutant phenotype; RCA reviewed computational analysis

Genes annotated directly (9):
- cbpM (chaperone modulator CbpM): enables, IDA PMID:15184371
- iscX (accessory): enables, IDA PMID:24810328
- minC (Z-ring positioning protein MinC): enables, IDA PMID:10611296; IBA
- pmrR (small regulatory membrane protein PmrR): enables, IDA PMID:34017319
- ptsH (phosphocarrier protein HPr): enables, IDA PMID:29868643
- ptsN: enables, IMP PMID:17289841
- sgrT: enables, IMP PMID:18042713; IMP PMID:28289085
- ybcL (periplasmic protein YbcL): enables, RCA PMID:11439028
- ychF (redox-responsive ATPase YchF): enables, IMP PMID:23139412

Complexes and other annotated entities (1):
- Enzyme IIA-maltose transport inhibitory complex: enables, IDA PMID:23770568

Further genes annotated to more specific terms (12):
- eco
- ivy
- mliC
- pliG
- rplD (50S ribosomal subunit protein L4)
- rpsT (30S ribosomal subunit protein S20)
- rraA
- rraB
- sbmC
- yacG
- yfhM (alpha2-macroglobulin)
- ymdB (2'-O-acetyl-ADP-ribose deacetylase, regulator of RNase III activity)

GO term: enzyme inhibitor activity
A molecular function regulator that reduces a catalytic activity.
Identifier: GO:0004857
Parent terms: is a enzyme regulator activity; is a molecular function inhibitor activity
Child terms with annotated genes: ornithine decarboxylase inhibitor activity (1); DNA topoisomerase type II (double strand cut, ATP-hydrolyzing) inhibitor activity (2); peptidase inhibitor activity (2); lysozyme inhibitor activity (3); nuclease inhibitor activity (4)
